HP_ABNORMAL_CSF_PYRUVATE_FAMILY_AMINO_ACID_CONCENTRATION
Homo sapiens, MSigDB 2026.2.Hs, Human Phenotype Ontology

Abnormal CSF pyruvate family amino acid concentration. Any deviation from the normal concentration of pyruvate-family amino acids in the cerebrospinal fluid. []

Exact source: HP:0500231

Members (8):
COXFA4, DLAT, DNM1L, LONP1, MECP2, PDHA1, PDHX, PET117
